Supramammillary nucleus, medial part
Mus musculus, Enrichr library Allen Brain Atlas

Set type: genes expressed above or below the brain average in a brain structure
Resource: http://www.brain-map.org/

Up-regulated or higher (301):
Aadac, Aadat, Abcc9, Acrv1, Adamts12, Adamts2, Adat2, Adm, Afm, Ahctf1, Aif1l, Aldh16a1, Amdhd2, Ankmy2, Anks6, Arfip1, Arhgap6, Avpr1a, Axl, B4galt4, Batf3, Bbs10, Bgn, Bmp10, Bmp2,
Brca1, Btla, C17ORF98, C1d, C1galt1, C2, C2ORF49, C2ORF80, C3, C3ORF52, C8ORF37, Calcrl, Caps2, Cartpt, Cav1, Ccin, Ccl19, Ccl24, Ccl28, Ccl4, Ccne2, Cd163, Cd300c, Cd44, Cd74,
Cd93, Cdc25a, Cdc42ep5, Cdca7, Cdh5, Cdhr2, Cdk20, Cdkl4, Cdt1, Chrm5, Chrna5, Chrnb1, Chtf18, Clcc1, Cldn5, Cldn8, Cnga4, Cnr2, Cntn5, Col1a1, Col1a2, Col4a1, Col4a5, Commd8, Cp,
Cpsf4l, Crebzf, Crip1, Crispld1, CSHL1, Cst11, Cst5, Ctxn2, D2hgdh, Dcn, Dennd2b, Dnajb13, Dnase1l3, Dner, Dph2, Dppa4, Dpysl5, Dusp2, Edem1, Eml6, Enpp1, Ephx3, Etaa1, Exosc3, Fam76b,
Fbp2, Fcgrt, Fgb, Fgf15, Fgf23, Fgf3, Fhl5, Fmod, Foxa1, Foxb1, Foxl1, Frmd5, G6pc1, Gabrp, Galm, Ghrhr, Gjd4, Glb1l, Gls, Gnmt, Gpr22, Gprc5a, Gpx7, Grm2, Gzmk,
Heca, Hes7, Hjv, Hmgcs2, Hpn, Hsd17b2, Hspa13, Hyal1, Igbp1, Igf2, Igsf1, Il1rn, Il4ra, Impa2, Ints8, Irf1, Itga11, Itih5, Itln1, Izumo1, Jph2, Katna1, Kcng2, Kcnq1, Klkb1,
Kmt5c, Krt14, Lad1, Lair1, Lamp3, Lrch1, Lrit2, Lrrc42, Ly6g5b, Lysmd3, Mageb1, Mageb16, Masp2, Mbd3l1, Meox1, Miox, Mmp27, Morn3, Mpped2, Mpzl2, Mrc1, Mrpl32, Mrps35, Ms4a8a, Myh7,
Myl9, Mylk, Mynn, Myo5b, Myocd, Myom3, Mypn, Nedd9, Nfatc2ip, Nfil3, Nkain4, Nkg7, Nlrc4, Nmral1, Nos3, Nrp2, Nrsn1, Nup155, Nupr1, Nxph4, Oprm1, Or52d1, Parvg, Pate2, Pdgfrb,
Peli2, Pglyrp1, Pgm2, PIH1D3, Pik3r4, Pilra, Pipox, Pitx2, Pkd1l1, Pla2g10, Pla2r1, Plac1, Plcb3, Pnpla2, Prap1, Prdm9, Prrx1, Ptgds, Ptprcap, Pts, Pwp1, Rbmx2, Rfx7, Rgma, Rgs1,
Rnase9, Rnf139, Rpp21, Rprm, Rps27l, Rsad2, Rtp2, Rwdd4a, Rxfp1, Ryr3, S100a4, S100a6, Sav1, Sdcbp2, Sec61b, Sell, Serpina11, Serpinb12, Serping1, Serpini1, Shc1, Shisal1, Slc13a3, Slc25a24, Slc25a32,
Slc25a35, Slc26a1, Slc33a1, Slc44a4, Slc5a11, Slc6a12, Slc6a19, Slc6a20b, Spaca7, Spink1, Spmap2l, Srd5a1, Srgap1, Srms, Stab1, Stat5a, Stk4, Stxbp2, SULT1C3, Syt4, Tacr3, Tap2, Tbrg4, Tex11, Thbd,
Timp1, Tlr1, Tmem145, Tmem196, Tmem79, Tmem95, Tmlhe, Traf3ip2, Trappc5, Tspan8, TTC30A, Upf3b, Upk1b, Vangl2, Vkorc1, Vps16, Vtn, Vwa1, Vwf, Wdhd1, Wdr46, Wdr55, Wif1, Zdhhc4, Zfp82,
Zg16

Down-regulated or lower (300):
Abce1, Abo, Amtn, Ankmy1, Ankrd9, Ap1m1, Apba2, Apcs, Asap2, Atg14, Atp4b, ATP5J2-PTCD1, Atp9a, B9d1, Bcl7a, C10ORF107, C14ORF80, C16ORF95, C20ORF195, C2ORF54, C4ORF22, C8g, C9ORF114, Calhm6, Ccdc43,
Ccdc87, Ccdc93, Cd40lg, Cd70, Cdc37, Cdcp1, Cdhr5, Cdk8, Cdkn2a, Cenpc1, Cep76, Cfap184, Cfap53, Cftr, Chm, Cidec, Ckmt2, Clcn2, Clvs1, Cndp2, Cox18, Cplx1, Crb2, Crebbp, Crim1,
Ctsg, Cul9, Cyb5r2, CYP4A11, CYP4A22, Dact1, Dcaf15, Ddx21, Ddx28, Ddx46, Deup1, Diaph1, Dis3l, Dixdc1, Dnai1, Dpm1, Dpp7, Eda2r, Ehd1, Eif1ax, Eif4e, Eif4e3, Fabp1, Fam135a, Fbrsl1,
Fbxl15, Fbxl20, Fbxw9, Fgd1, Foxi2, Fstl4, Gadd45gip1, Galk2, Ganc, Gatad2a, Gcnt3, Gemin6, Gimap6, Gna12, Golga2, Gpatch1, Gpr137c, Gpr63, Grin2a, Grk6, Haao, Hdac4, Heatr3, Hebp2, Helz,
Hey1, Hey2, Ifi204, Ift122, Iho1, Il13, Imp4, Iqce, Irag2, Irak3, Isg20l2, Rbp2, KIAA1324L, Klf13, Klf8, Klhdc1, Klk8, Knl1, Kntc1, Krt4, Lactb, Larp4b, Lbr, Lcmt2, Lgi1,
Lin54, Lin7b, Lmnb1, Lmtk2, Lrrn4, Lrig2, Lrrk1, Ly96, Lysmd1, Lzts1, Mark2, Mbtps2, Mcat, Med9, Mettl1, Mettl4, MGC50722, Mia2, Mllt10, Mmp13, Mrpl30, Mrrf, Msc, Msh3, Mtdh,
Mtif3, Mtmr3, Mtor, Mtpap, Myo1f, Naaladl1, Nat10, Nckap1l, Ndufb6, Ndufs4, Nit1, Nmnat1, Nol8, Nol9, Npm2, Npr3, Nptx1, Nsmce3, Nsun7, Nup50, Oas3, Oit3, Olfm4, Or4k5, Ormdl2,
Paqr5, Pask, Pdcd10, Pde10a, Pds5a, Pebp4, Phip, Phospho1, Piga, Pin4, Piwil2, Plch2, Plekho1, Pms2, Pnpla5, Pofut1, Ppdpf, Ppp2r5e, Ppp4r4, Prdm10, Psca, Psmb10, Pspn, Ptges, Pus3,
Rab11fip2, Rab33b, Rab4b, Rapgef3, Rbm41, Dsc1, Rccd1, Pan2, Rdh14, Recql4, Reg3a, Rhbdd3, Rnf181, Rnf20, Rp1, Rprd2, Rps6ka1, Rrp1b, Ruvbl2, Sall2, Sec13, Sec14l4, Sec23ip, Sertad2, Aig1, Sfxn5,
Sgcb, SIGLEC8, Slc10a1, Slc13a4, Slc17a7, Slc26a9, Slc29a2, Slc30a3, Slc45a4, Rft1, Slco2b1, Slk, Smarce1, Snip1, Sorbs1, Srl, Stac, Stap1, Styxl2, Sytl1, Tab2, Tatdn1, Tesc, Tfip11, Tgm5,
Thnsl2, Thoc2, Thsd7a, Tln2, Tmed7, Tmem102, Tmem170, Tmem60, Tmem71, Tmprss5, Topbp1, Treh, Trim38, Tsks, Tsku, Ttc21b, Ttc39b, Tusc1, Tut4, Tyw1, Ube3d, Ucn, Ulk4, Unc13d, Upk2,
Upk3a, Usp13, Usp44, Vps33b, Wdr64, Wdr82, Wdr89, Wwc2, Xpot, Ybx2, Yeats2, Zdhhc11, Zfp112, Zfp143, Zfp322a, Zfp367, Zfp385b, Zfp553, Zfp775, ZNF646, ZNF707, Znhit2, Sp2, Zwilch
